Organism: Homo sapiens
Source: Human Phenotype Ontology gene annotations

Genes with this phenotype in their diseases (1):
- TBX4 (T-box transcription factor 4): coxopodopatellar syndrome (OMIM:147891)

Phenotype: Talocalcaneal synostosis
Identifier: HP:0005682
Synonyms: Fusion of the subtalar joint
Parent terms: is a Tarsal synostosis
